# PMC2742312-1479-7364-3-3-221-S3.PDF-64-ALS2CR8 CARF

Organism: Homo sapiens
Source: Enrichr library Rummagene transcription factors
Set type: gene sets mined from supplementary tables of open-access papers
Resource: https://rummagene.com/

Genes (28):
- CARF (calcium responsive transcription factor)
- RPL37AP8 (ribosomal protein L37a pseudogene 8)
- CREB1 (cAMP responsive element binding protein 1)
- RPL37A (ribosomal protein L37a)
- NDUFS1 (NADH:ubiquinone oxidoreductase core subunit S1)
- KLF7 (KLF transcription factor 7)
- EEF1B2 (eukaryotic translation elongation factor 1 beta 2)
- CTLA4 (cytotoxic T-lymphocyte associated protein 4)
- PIKFYVE (phosphoinositide kinase, FYVE-type zinc finger containing)
- ICOS (inducible T cell costimulator)
- MAP2 (microtubule associated protein 2)
- ADAM23 (ADAM metallopeptidase domain 23)
- SPAG16 (sperm associated antigen 16)
- IKZF2 (IKAROS family zinc finger 2)
- IGFBP5 (insulin like growth factor binding protein 5)
- ABCA12 (ATP binding cassette subfamily A member 12)
- ATIC (5-aminoimidazole-4-carboxamide ribonucleotide formyltransferase/IMP cyclohydrolase)
- XRCC5 (X-ray repair cross complementing 5)
- LANCL1 (LanC like glutathione S-transferase 1)
- CPS1 (carbamoyl-phosphate synthase 1)
- SMARCAL1 (SNF2 related chromatin remodeling annealing helicase 1)
- FZD5 (frizzled class receptor 5)
- FASTKD2 (FASTK mitochondrial RNA regulator 2)
- PTH2R (parathyroid hormone 2 receptor)
- ABI2 (abl interactor 2)
- IGFBP2 (insulin like growth factor binding protein 2)
- IDH1 (isocitrate dehydrogenase (NADP(+)) 1)
- CD28 (CD28 molecule)

Study: PMC2742312
